# Cold urticaria

Organism: Homo sapiens
Source: Human Phenotype Ontology gene annotations

Urticaria may be caused by cold temperatures.

Genes with this phenotype in their diseases (3):
- CARMIL2 (capping protein regulator and myosin 1 linker 2): severe combined immunodeficiency due to CARMIL2 deficiency (OMIM:618131, 1/6)
- NLRP3 (NLR family pyrin domain containing 3): familial cold autoinflammatory syndrome 1 (OMIM:120100)
- PLCG2 (phospholipase C gamma 2): familial cold autoinflammatory syndrome 3 (OMIM:614468, 27/27)

Identifier: HP:0410135
Parent terms: is a Physical urticaria
